abnormal palate development
Mus musculus, Mouse Genome Informatics, Mammalian Phenotype annotations of single-gene genotypes

abnormal formation of the roof of the mouth in vertebrates formed anteriorly by a bony projection of the upper jaw (hard palate) and posteriorly by the fold of connective tissue (soft palate)

Identifier: MP:0009653
Synonyms: abnormal paletogenesis
Parent terms: is a abnormal palate morphology; is a abnormal craniofacial development
Child terms with annotated genes: abnormal secondary palate development (129); abnormal primary and secondary palatal fusion (1); abnormal palatal mesenchymal cell proliferation (11)

Genes whose perturbation gives this phenotype (17):
- Tbx1 (T-box 1): Tbx1<tm1Bld>/Tbx1<tm1Bld> PMID:26689739
- Cdon (cell adhesion associated, oncogene regulated): Cdon<tm1Rsk>/Cdon<tm1Rsk> PMID:21183473
- Slc13a4 (solute carrier family 13 (sodium/sulfate symporters), member 4): Slc13a4<tm1a(EUCOMM)Wtsi>/Slc13a4<tm1a(EUCOMM)Wtsi> PMID:26292834
- Csgalnact1 (chondroitin sulfate N-acetylgalactosaminyltransferase 1): Csgalnact1<tm1.1Migar>/Csgalnact1<tm1.1Migar> PMID:30459452
- Eya1 (EYA transcriptional coactivator and phosphatase 1): Eya1<tm1Rilm>/Eya1<tm1Rilm> PMID:10471511
- Golgb1 (golgin B1): Golgb1<m1Lanyu>/Golgb1<m1Lanyu> PMID:27226319; Golgb1<em8Lanyu>/Golgb1<em8Lanyu> PMID:27226319; Golgb1<em33Lanyu>/Golgb1<em33Lanyu> PMID:27226319
- Gsk3b (glycogen synthase kinase 3 beta): Gsk3b<tm1.2Ypc>/Gsk3b<tm1.2Ypc> PMID:20981831
- Cdk13 (cyclin dependent kinase 13): Cdk13<tm1a(EUCOMM)Hmgu>/Cdk13<tm1a(EUCOMM)Hmgu> PMID:31440507
- Irf6 (interferon regulatory factor 6): Irf6<Gt(OST398253)Lex>/Irf6<Gt(OST398253)Lex> PMID:24360809
- Hhat (hedgehog acyltransferase): Hhat<Tg(TFAP2A-cre)1Will>/Hhat<Tg(TFAP2A-cre)1Will> PMID:23055936
- Grhl3 (grainyhead like transcription factor 3): Grhl3<tm1Bogi>/Grhl3<tm1Bogi> PMID:24360809
- Far (first arch): Far/? PMID:1355490
- Fuz (fuzzy planar cell polarity protein): Fuz<Gt(OSTGST001398)Lex>/Fuz<Gt(OSTGST001398)Lex> PMID:21935430
- Tgfbr3 (transforming growth factor, beta receptor III): Tgfbr3<tm1.1Jba>/Tgfbr3<tm1.1Jba> PMID:25382630
- Loxl3 (lysyl oxidase-like 3): Loxl3<tm1.1Jgao>/Loxl3<tm1.1Jgao> PMID:26307084
- Bnc2 (basonuclin zinc finger protein 2): Bnc2<Gt(pU21)18Imeg>/Bnc2<Gt(pU21)18Imeg> PMID:19706529
- Fgfr2 (fibroblast growth factor receptor 2): Fgfr2<m1Sgg>/Fgfr2<m1Sgg> PMID:20503384

Further genes annotated to more specific terms (117):
Fgf18, sho, Pitx1, Sim2, Pax9, Satb2, Sox2, Foxn3, Arhgap29, Hyal2, Runx2, Efnb1, Gad1, Ccn2, Dhrs3, Mnt, Specc1l, Gata3, Prrx1, Tgfb3, Fras1, Inpp5e, Sgpl1, Rere, Eh,
Fgfr1, Ednrb, Crk, Dhcr7, Gab1, Zeb1, Crkl, Cdkn1c, Pdgfra, Lhx8, Sox11, Kcnj2, Fgf9, Gskip, Tgfb2, Pbx1, Slc32a1, Ccp110, Gli2, Vangl2, Tcof1, Ihh, Apaf1, Mn1, Grb2,
Wdr19, Rfng, Ap2b1, Col2a1, Snai2, Prickle1, Pdgfc, Pkdcc, Pak1ip1, Trp63, Ror2, Esrp1, Ift140, Lrrc32, Myh10, Pds5a, Vax1, Ntn1, Nedd4, Six2, Tbx10, Sox5, Ptch1, Luzp1, Fgf10,
Bmp7, Memo1, Hand2, Wiz, Ripk4, Itgav, Itgb8, Kdf1, Phc1, Chuk, Chrd, Tbx3, Sp8, Schip1, Ncoa6, Tbx2, Tmem107, Cask, am, Mmachc, Tshz1, Dph1, Dlx2, Gas1, Sfn,
Msx1, Shox2, Pds5b, Flna, Foxe1, Kcnj13, Zfhx4, Br, Rspo2, Trps1, Prdm16, Osr2, Chd7, Dlg1, Hoxa2, Foxf2, Jag2
